Organism: Homo sapiens
Source: Harmonizome dataset Hub Proteins Protein-Protein Interactions
Set type: hub protein
Association: protein-hub protein associations from aggregated protein-protein interaction data
Measurement: association by data aggregation

Genes (286):
ACACA, ACIN1, ADD1, AKAP12, AKAP8, AKT1S1, ANK2, ANP32A, AP3B2, APEX1, APLP2, AQP4, ARHGAP35, ARHGEF7, ARR3, ARRB2, ASGR2, ATF1, ATF2, BAZ1B, BCKDHA, BID, BRF1, C1R, CAAP1,
CABP1, CALM1, CALM2, CANX, CASQ2, CAV1, CAV2, CBX3, CCAR2, CCNH, CD5, CDC25B, CDC34, CDC37, CDH1, CDK1, CHD1, CHGA, CHMP3, CLTB, COTL1, CREBBP, CREM, CRYBA4, CSN2,
CSN3, CSNK2A1, CSNK2B, CST4, CTDP1, CTNNB1, CTR9, DDIT3, DDX46, DHX16, DIDO1, DKC1, DLGAP4, DPP3, DVL1, DVL2, DVL3, EEF1B2, EGFR, EGR1, EGR2, EIF2B5, EIF2S2, EIF3C, EIF3F,
EIF3H, EIF4B, EIF4EBP1, EPS15, ERCC5, ERH, ESR1, ESRRA, F5, FAF1, FBXW7, FGF1, FGF2, FKBP3, FOS, GAP43, GATAD2A, GATAD2B, GDNF, GMFG, GPI, GSE1, GTF2A1, GTF2A1L, GYS1,
HDAC1, HDAC2, HDGF, HDLBP, HLTF, HMGA1, HMGA2, HNRNPC, HOXB7, HSF1, HSP90AA1, HSP90AB1, HSP90B1, HSPH1, HUWE1, IFI16, IFNAR1, IGFBP1, IGFBP3, IKBKB, IL16, IRS1, JUN, KCNE1, KCTD16,
KDM4B, KIF1C, KIF21A, KIF5C, KLF1, KSR1, L1CAM, LGALS3, LGTN, LIG1, LMO7, LTB4R, MAF1, MAP1LC3A, MAP4K4, MAPK14, MAPK3, MAX, MAZ, MC1R, MCM2, MCRS1, MDC1, MDN1, MEF2C,
MEPCE, MFAP1, MGMT, MIER1, MRE11, MS4A1, MSH6, MYB, MYC, MYCN, MYF5, NACA, NAP1L4, NCF1, NEFL, NEFM, NFASC, NFKBIA, NKX3-1, NOP56, NUCLEOLIN, OCLN, OPRM1, OSBP, PA2G4,
PACS1, PAK1, PAXBP1, PCLO, PDCD5, PEPD, PGR, PHLDB2, PIK3R1, PIN1, PIN4, PKN2, POLR2F, PPIG, PPP1R1B, PPP1R2, PPP1R8, PPP1R9A, PRKAR2A, PRNP, PSEN2, PSMA3, PTEN, PTMA, PTPN1,
PTPRC, RBM10, RELA, RERE, RFC1, RFFL, RGS19, RIF1, RNF113A, RNF2, RNF7, RNPS1, RPLP0, RPLP1, RPLP2, RPS10, RRAD, RRP12, RSL1D1, RTF1, RTN4, SAFB2, SART1, SAT1, SCAF11,
SERBP1, SHCBP1, SIN3A, SLBP, SLC12A2, SLC18A2, SLC39A7, SMC3, SMURF1, SNCA, SP1, SP3, SPIB, SPP1, SRCIN1, SRPK1, SSB, STATH, STK4, STN1, STX1A, SYNPO, TAF1D, TAF2, TBK1,
TCF7L2, TCOF1, TFIP11, TGFBR1, THRA, TJAP1, TMX1, TNF, TOP1, TOP2A, TP53, TPM3, TRIO, TRRAP, TYMS, UBA1, UBE2R2, UNC5D, USP10, USP34, UTRN, VAMP4, VDR, VPS72, VTN,
WAS, WDR48, XK, XPC, XRCC1, XRCC4, XRCC5, YTHDC1, ZFX, ZFY, ZRANB2

Gene set: CSNK2A2
casein kinase 2, alpha prime polypeptide.  (NCBI Entrez Gene Database, 1459)
Link: http://www.ncbi.nlm.nih.gov/gene/1459
